Gene list: GLUL
Species: Homo sapiens
Database: Harmonizome dataset Pathway Commons Protein-Protein Interactions
Description: glutamate-ammonia ligase. The protein encoded by this gene belongs to the glutamine synthetase family. It catalyzes the synthesis of glutamine from glutamate and ammonia in an ATP-dependent reaction. This protein plays a role in ammonia and glutamate detoxification, acid-base homeostasis, cell signaling, and cell proliferation. Glutamine is an abundant amino acid, and is important to the biosynthesis of several amino acids, pyrimidines, and purines. Mutations in this gene are associated with congenital glutamine deficiency, and overexpression of this gene was observed in some primary liver cancer samples. There are six pseudogenes of this gene found on chromosomes 2, 5, 9, 11, and 12. Alternative splicing results in multiple transcript variants. [provided by RefSeq, Dec 2014] (NCBI Entrez Gene Database, 2752)
Link: http://www.ncbi.nlm.nih.gov/gene/2752
Set type: interacting protein
Association: protein-protein associations from low-throughput or high-throughput protein-protein interaction data
Measurement: association by data aggregation

Genes (24):
- CASP8AP2 (caspase 8 associated protein 2)
- CYP39A1 (cytochrome P450 family 39 subfamily A member 1)
- DYNLL1 (dynein light chain LC8-type 1)
- HIPK1 (homeodomain interacting protein kinase 1)
- HIPK3 (homeodomain interacting protein kinase 3)
- HLA-B (major histocompatibility complex, class I, B)
- HTR2A (5-hydroxytryptamine receptor 2A)
- MYC (MYC proto-oncogene, bHLH transcription factor)
- NFKB1 (nuclear factor kappa B subunit 1)
- NIBAN2 (niban apoptosis regulator 2)
- NUDT18 (nudix hydrolase 18)
- PIAS1 (protein inhibitor of activated STAT 1)
- PIAS2 (protein inhibitor of activated STAT 2)
- PIAS3 (protein inhibitor of activated STAT 3)
- PLEKHF2 (pleckstrin homology and FYVE domain containing 2)
- PPARD (peroxisome proliferator activated receptor delta)
- RABEPK (Rab9 effector protein with kelch motifs)
- RBBP6 (RB binding protein 6, ubiquitin ligase)
- SKIL (SKI like proto-oncogene)
- SUMO2 (small ubiquitin like modifier 2)
- TAF1 (TATA-box binding protein associated factor 1)
- UBC (ubiquitin C)
- UBD (ubiquitin like modifier D)
- UBE2I (ubiquitin conjugating enzyme E2 I)
